anxiety disorder
Homo sapiens, Alliance of Genome Resources disease annotations

A cognitive disorder that involves an excessive, irrational dread of everyday situations.

Identifier: DOID:2030
Synonyms: anxiety; anxiety disorders; anxiety neuroses; anxiety state; neurotic anxiety state
Parent terms: is a cognitive disorder
Child terms with annotated genes: separation anxiety disorder (1); obsessive-compulsive disorder (7); neurocirculatory asthenia (8); generalized anxiety disorder (10); post-traumatic stress disorder (18); phobic disorder (3); panic disorder (9); acute stress disorder (21)
Evidence codes: IAGP association of genotype and phenotype; IEA electronic annotation; IEP expression pattern

Associated genes (47):
- CYP3A5 (cytochrome P450 family 3 subfamily A member 5): implicated via orthology, IEA based on Cyp3a2 (Rno)
- CYP3A43 (cytochrome P450 family 3 subfamily A member 43): implicated via orthology, IEA based on Cyp3a2 (Rno)
- HTR1A (5-hydroxytryptamine receptor 1A): implicated, IAGP PMID:21512427 | marker via orthology, IEA based on Htr1a (Rno) | implicated via orthology, IEA based on Htr1a (Mmu)
- SMS (spermine synthase): implicated, IAGP PMID:21152090
- L1CAM (L1 cell adhesion molecule): marker via orthology, IEA based on L1cam (Rno)
- CNR2 (cannabinoid receptor 2): implicated via orthology, IEA based on cnr2 (Dre)
- MANEA (mannosidase endo-alpha): implicated, IAGP PMID:24473444
- ARC (activity regulated cytoskeleton associated protein): implicated via orthology, IEA based on Arc (Rno)
- SAT1 (spermidine/spermine N1-acetyltransferase 1): implicated, IAGP PMID:21152090
- NPY1R (neuropeptide Y receptor Y1): implicated via orthology, IEA based on Npy1r (Rno)
- AVPR1B (arginine vasopressin receptor 1B): implicated via orthology, IEA based on Avpr1b (Rno)
- MC4R (melanocortin 4 receptor): marker via orthology, IEA based on Mc4r (Rno)
- LEF1 (lymphoid enhancer binding factor 1): implicated via orthology, IEA based on lef1 (Dre)
- FNTB (farnesyltransferase, CAAX box, subunit beta): implicated, IAGP PMID:35642741
- NPY (neuropeptide Y): implicated, IAGP PMID:22328461
- GDNF (glial cell derived neurotrophic factor): implicated, IAGP PMID:24324616
- GAD1 (glutamate decarboxylase 1): implicated, IAGP PMID:22328461 | marker via orthology, IEA based on Gad1 (Rno)
- SCN3A (sodium voltage-gated channel alpha subunit 3): implicated via orthology, IEA based on scn1lab (Dre)
- SLC6A4 (solute carrier family 6 member 4): implicated via orthology, IEA based on Slc6a4 (Rno) | implicated, IAGP
- NPY2R (neuropeptide Y receptor Y2): marker via orthology, IEA based on Npy2r (Rno)
- CRHBP (corticotropin releasing hormone binding protein): implicated, IAGP PMID:27845775; IAGP PMID:18974851
- ESR2 (estrogen receptor 2): implicated via orthology, IEA based on Esr2 (Rno)
- ELK1 (ETS transcription factor ELK1): marker via orthology, IEA based on Elk1 (Rno)
- CYP3A4 (cytochrome P450 family 3 subfamily A member 4): implicated via orthology, IEA based on Cyp3a2 (Rno)
- ADRA2A (adrenoceptor alpha 2A): implicated via orthology, IEA based on Adra2a (Rno)
- BDNF (brain derived neurotrophic factor): marker via orthology, IEA based on Bdnf (Rno)
- HCN1 (hyperpolarization activated cyclic nucleotide gated potassium channel 1): implicated via orthology, IEA based on Hcn1 (Rno)
- TSC2 (TSC complex subunit 2): implicated via orthology, IEA based on tsc2 (Dre)
- SCN2A (sodium voltage-gated channel alpha subunit 2): implicated via orthology, IEA based on scn1lab (Dre)
- DRD2 (dopamine receptor D2): implicated, IAGP PMID:9513185
- HOMER1 (homer scaffold protein 1): implicated via orthology, IEA based on Homer1 (Rno)
- TPH2 (tryptophan hydroxylase 2): implicated via orthology, IEA based on Tph2 (Rno) | implicated, IAGP PMID:19361870; IAGP PMID:28342337
- SLC18A2 (solute carrier family 18 member A2): implicated via orthology, IEA based on slc18a2 (Dre)
- HDAC2 (histone deacetylase 2): implicated via orthology, IEA based on Hdac2 (Rno)
- NCOR1 (nuclear receptor corepressor 1): implicated via orthology, IEA based on Ncor1 (Rno)
- HTR1B (5-hydroxytryptamine receptor 1B): implicated via orthology, IEA based on Htr1b (Rno)
- NTRK2 (neurotrophic receptor tyrosine kinase 2): marker via orthology, IEA based on Ntrk2 (Rno)
- CRP (C-reactive protein): marker, IEP PMID:18603621
- SCN1A (sodium voltage-gated channel alpha subunit 1): implicated via orthology, IEA based on scn1lab (Dre)
- NODAL (nodal growth differentiation factor): implicated via orthology, IEA based on spaw (Dre)
- DNMT3B (DNA methyltransferase 3 beta): marker via orthology, IEA based on Dnmt3b (Rno)
- HTR7 (5-hydroxytryptamine receptor 7): implicated via orthology, IEA based on Htr7 (Rno)
- HTR2C (5-hydroxytryptamine receptor 2C): implicated via orthology, IEA based on Htr2c (Rno)
- CTNND2 (catenin delta 2): implicated, IAGP PMID:24256404
- AVP (arginine vasopressin): implicated via orthology, IEA based on Avp (Rno)
- CREB1 (cAMP responsive element binding protein 1): marker via orthology, IEA based on Creb1 (Rno)
- POMC (proopiomelanocortin): marker via orthology, IEA based on Pomc (Rno)

Shown not to apply (1):
- GDNF : not implicated, IAGP PMID:24324616

Further genes annotated to more specific terms (41):
ACHE, ADCYAP1R1, ANK3, BAX, BCL2, CASP12, CASP9, CCKBR, CNTNAP2, COMT, CRH, DBH, GNAS, GNB3, GPER1, GRIN2A, HRAS, HSPA5, HTR1D, HTR1E, HTR1F, HTR2A, HTR2B, IL2, MAOA,
MBL2, MDM2, MED12, MT-ND2, NGF, NPPB, NPS, NPSR1, NR3C1, OPRM1, PDIA3, SIGMAR1, SLC6A2, SLC6A3, WFS1, ZNF462
